Tinnitus
Homo sapiens, Harmonizome dataset DisGeNET Gene-Phenotype Associations

Tinnitus is an auditory perception that can be described as the experience of sound, in the ear or in the head, in the absence of external acoustic stimulation. (Human Phenotype Ontology, HP_0000360)

Link: https://www.disgenet.org/browser/0/1/0/C0521787
Set type: phenotype
Association: gene-phenotype associations curated from genetic association studies
Measurement: genetic association by data aggregation from genome-wide association and other genetic association studies

Genes (96):
- ABAT (4-aminobutyrate aminotransferase)
- ABR (ABR activator of RhoGEF and GTPase)
- ACR (acrosin)
- ACTG1 (actin gamma 1)
- AFG3L2 (AFG3 like matrix AAA peptidase subunit 2)
- AIFM1 (apoptosis inducing factor mitochondria associated 1)
- AQP2 (aquaporin 2)
- ARC (activity regulated cytoskeleton associated protein)
- BDNF (brain derived neurotrophic factor)
- CACNA1A (calcium voltage-gated channel subunit alpha1 A)
- CACNA1D (calcium voltage-gated channel subunit alpha1 D)
- CCND1 (cyclin D1)
- CFP (complement factor properdin)
- CLCNKB (chloride voltage-gated channel Kb)
- CNR1 (cannabinoid receptor 1)
- COCH (cochlin)
- COMT (catechol-O-methyltransferase)
- COX8A (cytochrome c oxidase subunit 8A)
- CRYGD (crystallin gamma D)
- CSF2 (colony stimulating factor 2)
- CYP11B1 (cytochrome P450 family 11 subfamily B member 1)
- CYP11B2 (cytochrome P450 family 11 subfamily B member 2)
- CYP2E1 (cytochrome P450 family 2 subfamily E member 1)
- DCX (doublecortin)
- DIABLO (diablo IAP-binding mitochondrial protein)
- DIAPH1 (diaphanous related formin 1)
- DKK1 (dickkopf Wnt signaling pathway inhibitor 1)
- DNAH11 (dynein axonemal heavy chain 11)
- DSPP (dentin sialophosphoprotein)
- EPS8 (EGFR pathway substrate 8, signaling adaptor)
- F11 (coagulation factor XI)
- FKRP (fukutin related protein)
- GAD2 (glutamate decarboxylase 2)
- GAP43 (growth associated protein 43)
- GDF10 (growth differentiation factor 10)
- GDNF (glial cell derived neurotrophic factor)
- GJB2 (gap junction protein beta 2)
- GRIN2B (glutamate ionotropic receptor NMDA type subunit 2B)
- GRM7 (glutamate metabotropic receptor 7)
- GSTP1 (glutathione S-transferase pi 1)
- GTF2I (general transcription factor IIi)
- HSPA4 (heat shock protein family A (Hsp70) member 4)
- IFNA2 (interferon alpha 2)
- IL10 (interleukin 10)
- IL1A (interleukin 1 alpha)
- IL1B (interleukin 1 beta)
- IL1RN (interleukin 1 receptor antagonist)
- IL2 (interleukin 2)
- IL6 (interleukin 6)
- JAK2 (Janus kinase 2)
- KCNE1 (potassium voltage-gated channel subfamily E regulatory subunit 1)
- KCNE3 (potassium voltage-gated channel subfamily E regulatory subunit 3)
- KCNJ5 (potassium inwardly rectifying channel subfamily J member 5)
- KCNQ2 (potassium voltage-gated channel subfamily Q member 2)
- KCNQ4 (potassium voltage-gated channel subfamily Q member 4)
- LAMC2 (laminin subunit gamma 2)
- MFN2 (mitofusin 2)
- MPL (MPL proto-oncogene, thrombopoietin receptor)
- MPV17 (mitochondrial inner membrane protein MPV17)
- NAGA (alpha-N-acetylgalactosaminidase)
- NF2 (NF2, moesin-ezrin-radixin like (MERLIN) tumor suppressor)
- NHS (NHS actin remodeling regulator)
- NT5E (5'-nucleotidase ecto)
- OSBPL2 (oxysterol binding protein like 2)
- OTC (ornithine transcarbamylase)
- P2RX2 (purinergic receptor P2X 2)
- PDGFB (platelet derived growth factor subunit B)
- PEPD (peptidase D)
- PRKAR1A (protein kinase cAMP-dependent type I regulatory subunit alpha)
- PTCRA (pre T cell antigen receptor alpha)
- PTPN4 (protein tyrosine phosphatase non-receptor type 4)
- PYCARD (PYD and CARD domain containing)
- SDHB (succinate dehydrogenase complex iron sulfur subunit B)
- SDHC (succinate dehydrogenase complex subunit C)
- SDHD (succinate dehydrogenase complex subunit D)
- SLC12A3 (solute carrier family 12 member 3)
- SLC17A6 (solute carrier family 17 member 6)
- SLC17A7 (solute carrier family 17 member 7)
- SLC18A3 (solute carrier family 18 member A3)
- SLC25A1 (solute carrier family 25 member 1)
- SLC39A14 (solute carrier family 39 member 14)
- SLC44A4 (solute carrier family 44 member 4)
- SLC6A4 (solute carrier family 6 member 4)
- SLC8A1 (solute carrier family 8 member A1)
- SMARCB1 (SWI/SNF related BAF chromatin remodeling complex subunit B1)
- SPIN1 (spindlin 1)
- STRN4 (striatin 4)
- SUFU (SUFU negative regulator of hedgehog signaling)
- TCEA1 (transcription elongation factor A1)
- TET2 (tet methylcytosine dioxygenase 2)
- THEMIS (thymocyte selection associated)
- TMC1 (transmembrane channel like 1)
- TNF (tumor necrosis factor)
- TUBB6 (tubulin beta 6 class V)
- TYMS (thymidylate synthetase)
- VHL (von Hippel-Lindau tumor suppressor)
